optic nerve development
Danio rerio, ZFIN single-gene phenotypes, by affected structure or process

The process whose specific outcome is the progression of the optic nerve over time, from its formation to the mature structure. The sensory optic nerve originates from the bipolar cells of the retina and conducts visual information to the brainstem. The optic nerve exits the back of the eye in the orbit, enters the optic canal, and enters the central nervous system at the optic chiasm (crossing) where the nerve fibers become the optic tract just prior to entering the hindbrain.

Identifier: GO:0021554
Synonyms: cranial nerve 2 development; cranial nerve II development
Parent terms: is a cranial nerve development
Child terms with annotated genes: optic nerve morphogenesis (2); optic chiasma development (2)
Aspect: biological process

Genes whose perturbation gives this phenotype (4):
- cdh4 (cadherin 4, type 1, R-cadherin (retinal)): (disrupted) WT + MO1-cdh4 ZDB-PUB-050603-2; (disrupted) WT + MO2-cdh4 ZDB-PUB-050603-2
- pax2a (paired box 2a): (disrupted) pax2a<tu29a/tu29a> ZDB-PUB-970812-9
- rb1 (retinoblastoma 1): (delayed) rb1<te226a/te226a>; rw021Tg/+ ZDB-PUB-121206-46
- six6a (SIX homeobox 6a): (decreased process quality) WT + MO1-six6a ZDB-PUB-140531-5

Further genes annotated to more specific terms (4):
slit2, islr2, gli2a, cdh2
